Organism: Homo sapiens
Source: Harmonizome dataset GO Biological Process Annotations 2023
Set type: biological process
Association: gene-biological process associations from curated gene annotations
Measurement: association by literature curation

Genes (24):
CEBPA, CRIPTO, CTR9, FER, IL6, IL6R, IL6ST, JAK1, JAK2, NFKB1, PHB1, PID1, PTGIS, PTPRT, RELA, SBNO2, SELPLG, SMAD4, SPI1, SRC, ST18, ST3GAL6, STAT3, YAP1

Set: cellular response to interleukin-6
Any process that results in a change in state or activity of a cell (in terms of movement, secretion, enzyme production, gene expression, etc.) as a result of an interleukin-6 stimulus. (Gene Ontology, GO_0071354)
Link: http://amigo.geneontology.org/amigo/term/GO_0071354
